Organism: Homo sapiens
Source: MSigDB 2026.2.Hs, KEGG legacy pathways

Members (79):
- TNNC1 (troponin C1, slow skeletal and cardiac type)
- UQCRFS1 (ubiquinol-cytochrome c reductase, Rieske iron-sulfur polypeptide 1)
- CACNA1S (calcium voltage-gated channel subunit alpha1 S)
- COX7A2L (cytochrome c oxidase subunit 7A2 like)
- ATP2A2 (ATPase sarcoplasmic/endoplasmic reticulum Ca2+ transporting 2)
- MT-CO1 (mitochondrially encoded cytochrome c oxidase I)
- CACNG5 (calcium voltage-gated channel auxiliary subunit gamma 5)
- ATP1A3 (ATPase Na+/K+ transporting subunit alpha 3)
- CACNG7 (calcium voltage-gated channel auxiliary subunit gamma 7)
- TNNT2 (troponin T2, cardiac type)
- TPM3 (tropomyosin 3)
- MYL2 (myosin light chain 2)
- ACTC1 (actin alpha cardiac muscle 1)
- COX6B1 (cytochrome c oxidase subunit 6B1)
- CACNB2 (calcium voltage-gated channel auxiliary subunit beta 2)
- ATP1B3 (ATPase Na+/K+ transporting subunit beta 3)
- COX7A2 (cytochrome c oxidase subunit 7A2)
- CACNG2 (calcium voltage-gated channel auxiliary subunit gamma 2)
- ATP1B2 (ATPase Na+/K+ transporting subunit beta 2)
- FXYD2 (FXYD domain containing ion transport regulator 2)
- UQCRHL (ubiquinol-cytochrome c reductase hinge protein like)
- CACNB3 (calcium voltage-gated channel auxiliary subunit beta 3)
- TPM2 (tropomyosin 2)
- MT-CO3 (mitochondrially encoded cytochrome c oxidase III)
- ATP1A2 (ATPase Na+/K+ transporting subunit alpha 2)
- COX7A1 (cytochrome c oxidase subunit 7A1)
- TPM1 (tropomyosin 1)
- TNNI3 (troponin I3, cardiac type)
- MT-CYB (mitochondrially encoded cytochrome b)
- COX8A (cytochrome c oxidase subunit 8A)
- ATP1A1 (ATPase Na+/K+ transporting subunit alpha 1)
- CACNG4 (calcium voltage-gated channel auxiliary subunit gamma 4)
- COX6B2 (cytochrome c oxidase subunit 6B2)
- CACNA1D (calcium voltage-gated channel subunit alpha1 D)
- UQCR11 (ubiquinol-cytochrome c reductase, complex III subunit XI)
- SLC8A1 (solute carrier family 8 member A1)
- COX7B2 (cytochrome c oxidase subunit 7B2)
- MT-CO2 (mitochondrially encoded cytochrome c oxidase II)
- MYH7 (myosin heavy chain 7)
- CACNA2D2 (calcium voltage-gated channel auxiliary subunit alpha2delta 2)
- COX5A (cytochrome c oxidase subunit 5A)
- COX6C (cytochrome c oxidase subunit 6C)
- ATP1A4 (ATPase Na+/K+ transporting subunit alpha 4)
- CACNG3 (calcium voltage-gated channel auxiliary subunit gamma 3)
- ATP1B1 (ATPase Na+/K+ transporting subunit beta 1)
- CACNG6 (calcium voltage-gated channel auxiliary subunit gamma 6)
- CACNG1 (calcium voltage-gated channel auxiliary subunit gamma 1)
- UQCR10 (ubiquinol-cytochrome c reductase, complex III subunit X)
- COX6CP3 (cytochrome c oxidase subunit 6C pseudogene 3)
- SLC9A6 (solute carrier family 9 member A6)
- COX7C (cytochrome c oxidase subunit 7C)
- COX8C (cytochrome c oxidase subunit 8C)
- COX6A2 (cytochrome c oxidase subunit 6A2)
- RYR2 (ryanodine receptor 2)
- ATP1B4 (ATPase Na+/K+ transporting family member beta 4)
- UQCRB (ubiquinol-cytochrome c reductase binding protein)
- CACNA2D3 (calcium voltage-gated channel auxiliary subunit alpha2delta 3)
- COX4I2 (cytochrome c oxidase subunit 4I2)
- COX5B (cytochrome c oxidase subunit 5B)
- TPM4 (tropomyosin 4)
- SLC9A1 (solute carrier family 9 member A1)
- CACNG8 (calcium voltage-gated channel auxiliary subunit gamma 8)
- MYH6 (myosin heavy chain 6)
- CACNA2D1 (calcium voltage-gated channel auxiliary subunit alpha2delta 1)
- UQCRQ (ubiquinol-cytochrome c reductase complex III subunit VII)
- CACNB1 (calcium voltage-gated channel auxiliary subunit beta 1)
- CACNA1C (calcium voltage-gated channel subunit alpha1 C)
- COX6A1 (cytochrome c oxidase subunit 6A1)
- UQCRC1 (ubiquinol-cytochrome c reductase core protein 1)
- UQCR10P1 (UQCR10 pseudogene 1)
- COX7B (cytochrome c oxidase subunit 7B)
- COX4I1 (cytochrome c oxidase subunit 4I1)
- CACNA1F (calcium voltage-gated channel subunit alpha1 F)
- CYC1 (cytochrome c1)
- CACNB4 (calcium voltage-gated channel auxiliary subunit beta 4)
- UQCRC2 (ubiquinol-cytochrome c reductase core protein 2)
- MYL3 (myosin light chain 3)
- CACNA2D4 (calcium voltage-gated channel auxiliary subunit alpha2delta 4)
- UQCRH (ubiquinol-cytochrome c reductase hinge protein)

Gene set: KEGG_CARDIAC_MUSCLE_CONTRACTION
Cardiac muscle contraction. Contraction of the heart is a complex process initiated by the electrical excitation of cardiac myocytes (excitation-contraction coupling, ECC). In cardiac myocytes, Ca2+ influx induced by activation of voltage-dependent L-type Ca channels (DHP receptors) upon membrane depolarization triggers the release of Ca2+ via Ca2+ release channels (ryanodine receptors) of sarcoplasmic reticulum (SR) through a Ca2+ -induced Ca release (CICR) mechanism. Ca2+ ions released via the CICR mechanism diffuse through the cytosolic space to contractile proteins to bind to troponinC resulting in the release of inhibition induced by troponinI. The Ca2+ binding to troponinC thereby triggers the sliding of thin and thick filaments, that is, the activation of a crossbridge and subsequent cardiac force development and/or cell shortening. Recovery occurs as Ca2+ is pumped out of the cell by the Na+/Ca2+ exchanger (NCX) or is returned to the sarcoplasmic reticulum (SR) by sarco(endo)plasmic Ca2+ -ATPase (SERCA) pumps on the non-junctional region of the SR.
Exact source: hsa04260
